Term: Hennekam syndrome
Species: Homo sapiens
Database: DISEASES (Jensen lab), knowledge channel; confidence from 1 to 5
Description: A lymphatic system disease characterized by he presence of intestinal lymphangiectasia, mental retardation, and characteristic facial anomalies. It is inherited in an autosomal recessive pattern. Most individuals with Hennekam syndrome have characteristic facial abnormalities, such as a flat face with accompanying puffy eyelids and hypertelorism; the nasal bridge is typically flat and the ears are typically small. Congenital extremity and genital lymphedema is present in most patients.
Identifier: DOID:0060366
Synonyms: generalized lymphatic dysplasia; Hennekam Lymphangiectasia Lymphedema Syndrome; Lymphangiectasies and lymphedema Hennekam type; lymphedema-lymphangiectasia-intellectual disability syndrome; lymphedem-lymphangiectasia-intellectual disability syndrome
Parent terms: is a syndrome; is a lymphedema; is a lymphatic system disease; is a Intestinal Lymphangiectasis; is a Craniofacial Abnormalities

Genes annotated directly (2):
- CCBE1 (collagen and calcium binding EGF domains 1): confidence 5, MedlinePlus
- FAT4 (FAT atypical cadherin 4): confidence 5, MedlinePlus
